Disease: Wolfram syndrome 2
Species: Rattus norvegicus
Database: Rat Genome Database disease ontology annotations
Description: An autosomal recessive neurodegenerative disorder characterized by diabetes mellitus, high frequency sensorineural hearing loss, optic atrophy or neuropathy, and defective platelet aggregation resulting in peptic ulcer bleeding. It has material basis in autosomal recessive inheritance of homozygous or compound heterozygous mutation in the CISD2 gene on chromosome 4q24.
Identifier: DOID:0110630
Synonyms: CISD2-RELATED CONDITION; WFS2
Parent terms: is a autosomal recessive disease; is a sensorineural hearing loss; is a Wolfram syndrome; is a mitochondrial metabolism disease; is a Premature Aging
Evidence codes: ISO sequence orthology

Genes annotated directly (1):
- Cisd2 (CDGSH iron sulfur domain 2): ISO from OMIM; ISO from ClinVar PMID:17576681; ISO PMID:17846994; 2 more
